# PMC7757040 F2

Organism: Homo sapiens
Source: Enrichr library PFOCR Pathways 2023
Set type: genes read from a pathway figure of a published paper
Resource: https://pfocr.wikipathways.org/

Genes (11):
ATG5 CDH1 CDH2 LIMK1 MMP2 MMP7 MMP9 PAK1 RAC1 SP1 TIMP3

Study: PMC7757040
